Disease: combined oxidative phosphorylation deficiency 32
Species: Homo sapiens
Database: Alliance of Genome Resources disease annotations
Description: A combined oxidative phosphorylation deficiency characterized by onset in infancy of delayed psychomotor development and developmental regression that has material basis in homozygous or compound heterozygous mutation in the MRPS34 gene on chromosome 16p13.3.
Identifier: DOID:0111492
Synonyms: COXPD32; MRPS34-RELATED CONDITION
Parent terms: is a autosomal recessive disease; is a combined oxidative phosphorylation deficiency
Evidence codes: IAGP association of genotype and phenotype

Associated genes (1):
- MRPS34 (mitochondrial ribosomal protein S34): implicated, IAGP
